Mendelian susceptibility to mycobacterial diseases due to complete IFNgammaR2 deficiency
Homo sapiens, Orphanet rare diseases and associated genes

Mendelian susceptibility to mycobacterial diseases (MSMD) due to complete interferon gamma receptor 2 (IFN-gammaR2) deficiency is a genetic variant of MSMD characterized by a complete deficiency in IFN-gammaR2, leading to an undetectable response to IFN-gamma, and consequently, to severe and often fatal infections with bacillus Calmette-Guérin (BCG) and other environmental mycobacteria (EM).

Identifier: ORPHA:319547
Parent terms: is a Autosomal recessive mendelian susceptibility to mycobacterial diseases due to a complete deficiency

Associated genes (1):
- IFNGR2 (interferon gamma receptor 2): disease-causing germline mutation(s)
